Organism: Homo sapiens
Source: Probes & Drugs

Targets (11):
- PDE4D (phosphodiesterase 4D): inducer
- PLAT (plasminogen activator, tissue type): other
- PTGER1 (prostaglandin E receptor 1): agonist; cellular pActivity 9.52
- PTGDR (prostaglandin D2 receptor): cellular pActivity 6.26
- PDE4C (phosphodiesterase 4C): inducer
- PDE4A (phosphodiesterase 4A): inducer
- PTGIR (prostaglandin I2 receptor): agonist; biochemical pActivity 8.35; cellular pActivity 8.56; drug target
- PTGER2 (prostaglandin E receptor 2): agonist; cellular pActivity 5.68
- PTGDR2 (prostaglandin D2 receptor 2): agonist
- PDE4B (phosphodiesterase 4B): inducer
- PTGER3 (prostaglandin E receptor 3): cellular pActivity 5.43

Compound: ILOPROST
